Set: regulation of meiotic cell cycle (GO:0051445)
Species: Caenorhabditis elegans
Database: WormEnrichr library GO Biological Process 2018
Set type: genes annotated to a Gene Ontology biological process

Genes (12):
cdk-1, cdk-2, cyb-3, cye-1, lip-1, pam-1, pzf-1, skr-2, T12E12.6, T16G12.1, uri-1, Y67D8C.9
